Organism: Homo sapiens
Source: ChEA3 tissue library, breast
Content: genes co-expressed with the factor in samples of this tissue

Co-expressed genes (300):
EXOSC5, NDUFB11, HIGD2A, EMC6, NDUFB7, FKBPL, FIBP, ADISSP, AIP, MRPL12, ZNF593, MRPL54, PAFAH1B3, CDK5, TEN1, MRPS2, TMEM177, BCL2L12, DTYMK, SNRPC, CHCHD2P6, NAA38, SURF2, MRPL4, CHCHD6,
CUTA, PPIH, DCPS, DCTN3, SAC3D1, MRPS18A, PDCD2L, COQ2, ZNF511, C11orf98, BANF1, ATP5MC1, PSMB6, ALYREF, MRPS34, PRADC1, PEX39, HINT2, NDUFA8, LSM10, TMED1, HDHD5, DDT, ISOC2, DTD1,
MRPL23, OVCA2, RPL26L1, DNPH1, HMBS, MRPL40, TBCB, SDHAF1, MRPL28, TMEM256, AC002398.9, TK1, C19orf53, MRPL16, LSM2, BNIP1, RP11-248E9.7, MTLN, PPP1CA, PFN1, UXT, PUSL1, SNRPD2, POLR2I, C1orf53,
AVEN, PFDN1, PDZD11, POC1A, AIMP2, RANBP1, COX8A, NDUFA13, ZDHHC12, GLUD1P4, MRPS12, DPPA3P1, CTD-2049O17.1, RP11-130L8.3, RP11-220H4.6, UBL7, RNASEH2A, NPM3, RPS19BP1, UBE2C, NDUFB10, EIPR1, CCDC167, RP11-112J1.3, FBXW9,
VPS25, AP2S1, EIF6, BUD31, BFSP1, ASF1B, SNRPA, MRPL43, POP7, NUDT8, YBEY, NHP2, RP3-455J7.3, PFDN6, WDR83OS, RP11-234B24.6, NT5C, MRPL53, ECHS1, NDUFA1, SSNA1, NTHL1, BOLA2B, TMEM147, JOSD2,
NAA10, PTTG1, MED27, EZH2P1, PLK1, AURKB, MRPL51, AP000350.10, RLIMP2, EDF1, MTFP1, RUVBL2, YDJC, ST20-MTHFS, TUBG1, CMC4, RP3-461F17.3, PPP1R7, CUEDC2, PDCL3, CDC26, RPF2P1, DGCR6L, ACOT7, CCDC71,
UBE2M, ZNF581, STYXL1, UFSP1, COX6B1, MAIP1, SMARCB1, ELP6, GLRX2, CCDC124, MRM3, SNAPIN, TMEM14C, MRPL37, MPG, RP11-1084J3.3, AKT1S1, SDF2L1, SNRPB, MRPS7, PARS2, RP11-408P14.1, CLTA, ELP5, ERI3,
GAPDHP59, NOP16, PRELID1, GET3, TMEM160, AURKAIP1, EEF2KMT, SEC61B, PSMB7, HSD17B10, MRPL11, AKR7A2, RRP36, H2AX, TMEM191A, HSPBP1, FAM174C, PSMC3, ALKBH2, MRPL34, HNRNPA1P7, CENPM, ITPA, COPE, WDR54,
AC111155.1, SLX9, ECSIT, COA3, PSMD8, YIF1A, BRMS1, PPP5C, DRAP1, RP11-819M15.1, S100A3, DPM3, MRPL58, CDC20, MRPS24, RPS10, CCNQ, COPRS, PDE6D, RP11-445J14.1, ENDOG, DDX28, EIF3I, RTL8A, PSMB5,
NOSIP, BAX, COX5A, TOMM6, CREB3, STRA13, NDUFV2P1, MYPOP, EIF5A, C17orf100, DGUOK, POLD2, PSRC1, UBL5, PSMG2, VKORC1, ZC3HC1, TIGD3, RP11-321N4.5, MAD2L1BP, GCAT, CCDC51, UQCC4, CCNB2, UBE2L3,
THOC3, CHCHD2, SNAPC2, ATOX1, RNF181, RP11-480D4.4, LAMTOR2, CDC45, DUSP12, FARSA, CHTF8, AC104534.3, BABAM1, PMVK, ROM1, HDAC3, FDX2, MRPS26, SUV39H1, CSNK2B, DCTPP1, STK32C, PSMA2, ADRM1, TIMM23,
SPR, TSR3, PRPF31, PIMREG, FMC1-LUC7L2, CSTF2, WBP1LP2, NDUFB3, SLC25A11, MRPL24, H2AZ1, KTI12, RP5-837M10.1, CDK2AP2, DNTTIP1, NDUFS5, MRPL17, NOB1, RPP25L, MRPL55, S100A13, NME2, EIF3K, RNF25, ARL6IP4

Transcription factor: ETV2 (ETS variant transcription factor 2)
